# response to pheromone

Organism: Saccharomyces cerevisiae S288C
Source: Gene Ontology annotations
Aspect: biological process
Evidence codes: IGI genetic interaction

Any process that results in a change in state or activity of a cell or an organism (in terms of movement, secretion, enzyme production, gene expression, etc.) as a result of a pheromone stimulus.

Genes annotated directly (1):
- CLA4 (serine/threonine protein kinase CLA4): involved in, IGI with CDC42 PMID:17189484

Further genes annotated to more specific terms (49):
PLP1 PCC1 FAR8 RRI1 STE20 GRR1 STE7 CNB1 VPS64 FAR1 RRI2 KIN82 CSI1 FAR11 CRZ1 FAR3 STE12 YJR084W FPK1 CDC39 DIG1 AGA1 FIG2 SST2 CDC36
OPY2 AFB1 STE4 CCW12 FAR7 DIG2 FUS3 CNA1 PLP2 ITC1 FAR10 DHH1 CSN9 PPG1 SUB1 CDC24 SAG1 MIY2 AGA2 CMP2 BAR1 KSS1 ROG3 ISW2

Identifier: GO:0019236
Synonyms: pheromone response
Parent terms: is a response to chemical
Child terms with annotated genes: cellular response to pheromone (49)
